# Yaba-like disease virus 40R protein (gene: 40R)

Organism: Homo sapiens
Source: Enrichr library Virus-Host PPI P-HIPSTer 2020
Set type: human proteins that interact, or are predicted to interact, with a virus or viral protein
Resource: http://phipster.org/

Genes (53):
ALB, APP, ARF6, ARFIP2, ARHGEF4, ARL11, ARL2, ATM, BAG3, BRCA1, CDK2, CTNNB1, DST, DYNC1H1, EEF2K, EP300, ESR1, EZR, FER, FN1, GFER, GRB2, GRK2, GSK3B, HSPA4,
HSPA5, OR4K3, PALS1, PIK3R1, PSMD1, RAD23B, RPL13, SDHD, SFN, SIN3A, SRC, ST13, STAT1, STAT3, TAP2, TNFRSF21, TRIM28, UBC, UBD, UPK1A, VARS1, XCR1, YWHAB, YWHAE, YWHAG,
YWHAH, YWHAQ, YWHAZ
